microRNA family (representative): cel-miR-789-3p
Species: Caenorhabditis elegans
Database: TargetScan Worm 6.2
Method: predicted from conserved seed matches in 3' UTRs; 8mer sites are usually the strongest, then 7mer-m8 and 7mer-A1

Predicted targets with a conserved site (7):
F26E4.3, F44E2.4, klp-10, ltd-1, man(9)-alpha-mannosidase, molo-1, sesn-1
